Organism: Homo sapiens
Source: Enrichr library Rummagene signatures
Set type: gene sets mined from supplementary tables of open-access papers
Resource: https://rummagene.com/

Labelled up (17):
- CXCL2 (C-X-C motif chemokine ligand 2)
- KRT7 (keratin 7)
- VEGFA (vascular endothelial growth factor A)
- SCNN1A (sodium channel epithelial 1 subunit alpha)
- GABRP (gamma-aminobutyric acid type A receptor subunit pi)
- SLC6A14 (solute carrier family 6 member 14)
- LDLR (low density lipoprotein receptor)
- CYP24A1 (cytochrome P450 family 24 subfamily A member 1)
- S100A8 (S100 calcium binding protein A8)
- PIGR (polymeric immunoglobulin receptor)
- CXCL1 (C-X-C motif chemokine ligand 1)
- CXCL3 (C-X-C motif chemokine ligand 3)
- ATF3 (activating transcription factor 3)
- LCN2 (lipocalin 2)
- CLDN4 (claudin 4)
- SCNN1G (sodium channel epithelial 1 subunit gamma)
- NRG4 (neuregulin 4)

Gene list: PMC8247203-12894 2021 856 MOESM1 ESM.docx-0-Up-regulated Genes Good Prognosis HR 1 Quadratic Down Genes 9
Study: PMC8247203
